Gene list: organellar
Species: Homo sapiens
Database: Harmonizome dataset GeneRIF Biological Term Annotations
Set type: biological term
Association: gene-biological term associations from literature-supported statements describing functions of genes
Measurement: association by literature curation

Genes (11):
- PNPT1 (polyribonucleotide nucleotidyltransferase 1)
- TYRP1 (tyrosinase related protein 1)
- TYR (tyrosinase)
- DISC1 (DISC1 scaffold protein)
- SLC9A8 (solute carrier family 9 member A8)
- SLC9A7 (solute carrier family 9 member A7)
- FKBP8 (FKBP prolyl isomerase 8)
- MCOLN1 (mucolipin TRP cation channel 1)
- SLC9A9 (solute carrier family 9 member A9)
- ATP6V0A2 (ATPase H+ transporting V0 subunit a2)
- SLC9A6 (solute carrier family 9 member A6)
